Organism: Candida dubliniensis CD36
Source: Gene Ontology annotations
Aspect: biological process
Evidence codes: IEA electronic annotation

Genes annotated directly: acts upstream of or within, IEA (11):
CD36_04970, CD36_26120, CD36_26930, CD36_29190, CD36_53560, CD36_54590, CD36_86790, RPB4, RPB7, TAF4, TBP1

Further genes annotated to more specific terms (28):
CD36_44210 CD36_16350 RPO41 RPO21 CD36_42900 MED19 CD36_12000 CD36_03160 CD36_17100 SUA71 CD36_41800 CD36_06280 CD36_09520 CD36_10240 TFA1 TFC4 CD36_01460 CD36_17420 SUA72 PZF1 BRF1 CD36_30910 RRN11 TAF60 GCN5
RPB11 CD36_83920 CD36_43750

GO term: DNA-templated transcription initiation
The initial step of transcription, consisting of the assembly of the RNA polymerase preinitiation complex (PIC) at a gene promoter, as well as the formation of the first few bonds of the RNA transcript. Transcription initiation includes abortive initiation events, which occur when the first few nucleotides are repeatedly synthesized and then released, and ends when promoter clearance takes place.
Identifier: GO:0006352
Synonyms: DNA-dependent RNA polymerase complex assembly at promoter; DNA-dependent transcription, initiation; DNA-templated transcription, initiation; initiation of DNA-dependent transcription; initiation of transcription, DNA-dependent
Parent terms: is a RNA biosynthetic process; part of DNA-templated transcription
Child terms with annotated genes: transcription initiation at RNA polymerase I promoter (4); transcription initiation at RNA polymerase II promoter (19); transcription initiation at RNA polymerase III promoter (6); transcription initiation at mitochondrial promoter (1); transcription preinitiation complex assembly (4)
